glycoprotein biosynthetic process
Homo sapiens, Harmonizome dataset GO Biological Process Annotations 2015

The chemical reactions and pathways resulting in the formation of glycoproteins, any protein that contains covalently bound glycose (i.e. monosaccharide) residues; the glycose occurs most commonly as oligosaccharide or fairly small polysaccharide but occasionally as monosaccharide. (Gene Ontology, GO_0009101)

Link: http://amigo.geneontology.org/amigo/term/GO:0009101
Set type: biological process

Genes (37):
- A4GNT (alpha-1,4-N-acetylglucosaminyltransferase)
- ATP7A (ATPase copper transporting alpha)
- B3GALT6 (beta-1,3-galactosyltransferase 6)
- B3GAT3 (beta-1,3-glucuronyltransferase 3)
- B3GNT6 (UDP-GlcNAc:betaGal beta-1,3-N-acetylglucosaminyltransferase 6)
- BMPR1B (bone morphogenetic protein receptor type 1B)
- BMPR2 (bone morphogenetic protein receptor type 2)
- CANT1 (calcium activated nucleotidase 1)
- CHST8 (carbohydrate sulfotransferase 8)
- CHST9 (carbohydrate sulfotransferase 9)
- CSGALNACT1 (chondroitin sulfate N-acetylgalactosaminyltransferase 1)
- CSGALNACT2 (chondroitin sulfate N-acetylgalactosaminyltransferase 2)
- CYTL1 (cytokine like 1)
- DSE (dermatan sulfate epimerase)
- EXT1 (exostosin glycosyltransferase 1)
- EXT2 (exostosin glycosyltransferase 2)
- EXTL1 (exostosin like glycosyltransferase 1)
- EXTL2 (exostosin like glycosyltransferase 2)
- EXTL3 (exostosin like glycosyltransferase 3)
- FOXL1 (forkhead box L1)
- GAL3ST3 (galactose-3-O-sulfotransferase 3)
- GAL3ST4 (galactose-3-O-sulfotransferase 4)
- GCNT1 (glucosaminyl (N-acetyl) transferase 1)
- GLCE (glucuronic acid epimerase)
- GOLPH3 (golgi phosphoprotein 3)
- HS3ST3B1 (heparan sulfate-glucosamine 3-sulfotransferase 3B1)
- IGF1 (insulin like growth factor 1)
- LARGE1 (LARGE xylosyl- and glucuronyltransferase 1)
- NDST1 (N-deacetylase and N-sulfotransferase 1)
- NDST2 (N-deacetylase and N-sulfotransferase 2)
- NDST3 (N-deacetylase and N-sulfotransferase 3)
- NDST4 (N-deacetylase and N-sulfotransferase 4)
- PHLDA1 (pleckstrin homology like domain family A member 1)
- PXYLP1 (2-phosphoxylose phosphatase 1)
- TNIP1 (TNFAIP3 interacting protein 1)
- XYLT1 (xylosyltransferase 1)
- XYLT2 (xylosyltransferase 2)
